# ZNF292 (zinc finger protein 292)

Organism: Homo sapiens
Source: ChEA3 tissue library, brain
Content: genes co-expressed with the factor in samples of this tissue

Co-expressed genes (300):
ASTN2, HTN1, PHIP, FSIP2, ARHGAP15, TCF4, FRK, RPAP2, CFAP69, PARP15, MIPOL1, ZNF471, CYSLTR1, REXO1L1P, FAM241A, RP11-749H20.3, SFT2D2, TIGD1, TMEM212, WDPCP, NFIA, ALPK1, CHD9, SHISA9, ACSM2A,
XAF1, TMEM182, ZC3H11D, CLN5, ANKRD36C, KCNE4, ZNF638, SULT1B1, AP002962.1, ORC4, BAZ2B, ABCC9, KYNU, TPH2, WTAP, LDHAL6CP, TRAPPC3L, SPATA6L, FOXG1, FCRL5, TECRL, POTEC, ZSCAN30, PUS7L, MORC4,
ADAM32, BLOC1S6, PCDHA4, FBXO15, RP11-153M7.3, MYLK3, SLFN12L, OPHN1, TCAF2, RDH16, CCDC88A, AKR1B15, SRSF6, REV3L, KPNA5, ATP10B, TBC1D8B, CTD-2554C21.2, SPTLC3, ASB3, INTU, TEX35, STMN1, KMT2E, FAM228B,
THUMPD1, DELEC1, HTN3, AL023806.1, ODF2L, ANKRD36, CCDC122, OGA, SYNE2, POGZ, KAT6B, SLC22A25, NOPCHAP1, PPIP5K2, AGO3, KLRD1, ATP9B, TMEM45A, DPYSL2, SOD2, SHPRH, ANKRD36BP2, SREK1, NXNL2, CCDC66,
EPPIN, REL, JMJD1C, RP11-536C10.3, CCDC30, RASEF, HTRA4, ARID4A, RP11-484L7.2, ADAMTSL3, CFLAR, LCLAT1, CAPS2, LINC02898, RIF1, BCLAF1, RP11-526A4.1, MAP1B, ZNF451, EYS, TBC1D32, WFDC11, PCMTD1, ASB4, ZNF37A,
UBA6, CYP3A5, BCL11A, NEMF, MAB21L3, PPP1R12A, AC008072.1, NFIB, ZMYM2, SCART1, GADL1, PNISR, POU5F2, ABCA9, NEDD4, ATRX, ANKRD12, DNAJC10, ERVW-1, ROCK1, MCTP2, UBE2W, EFHC1, GALR1, ACOT11,
TSC22D2, H3-3B, TNRC6B, N4BP2L2, CCDC125, EFCAB6, PHC3, CREB5, GCSAML, RIMKLB, RP11-124L9.2, FMO5, CEP350, CALM2, CPLANE1, PEAK1, CEP170, RBPJ, CSNK1A1, EIF4E, MRPL42, ANKRD36B, UGGT2, TFPI, VPS13B,
KANSL1L, SEPTIN7, NUDT3, MMS22L, C4BPB, CSPG4P12, FAM171B, ARID2, NBEA, MARCKS, HELB, BNIP3L, APOL4, KLHL28, KMT2C, PDS5B, RP1-76C18.1, PGAP1, ACSM2B, TMEM33, VNN3P, IGFL4, PLEKHA5, ZNF562, CFAP54,
ADH4, PCM1, TTC3, KIR3DX1, FER, MPPED2, CA5B, EPM2AIP1, KIAA1328, ZNF286A, CLK1, SHC4, TPTEP1, HSD17B2, CTCFL, RP11-455G16.1, TPRXL, ALG10B, TET2, JAKMIP2, POLR2B, ZNF518A, MGA, FRYL, RP11-307A17.2,
DYNAP, ABO, SZT2, CPN2, HLA-DQA1, MBD5, ZNF528, RP11-453N18.1, INSL6, ZNF791, MCOLN3, DDX6, ETNK1, XRN1, CCDC169, B4GALNT2, CHP2, UGT1A1, PCMTD2, AKAP13, SBNO1, NAV3, NHSL1, ANKLE1, TOGARAM2,
NPAP1, ARID1B, C6orf62, RP11-386I23.1, SLC5A1, NSD3, HDAC9, GPBP1, PTEN, PKD1L2, THOC2, CDC42BPA, SPDYE16, BMS1P1, PDE6A, RFX3, SUCLG2P4, XRRA1, KCNV1, TLK1, TP53BP1, GRAMD4P3, RP11-568K15.1, RGPD5, ZNF518B,
TMC2, PPP6R3, DMTF1, INO80D, UBE3A, RB1CC1, RP4-635E18.9, KLF8, RP5-1000K24.2, FTO, PAPOLA, ZNF644, ABCA6, CCDC90B, PTBP2, CYB5R4, ZBTB20, ANKRD10, SMG1, FYB2, SRD5A1, PPP2R5E, TOP2B, CCDC171, LCOR
